Organism: Homo sapiens
Source: MSigDB 2026.2.Hs, GO molecular function

Members (193):
TFPI2, TIMP1, A2M, SERPINB10, WFDC6, NLRP12, SPINK2, AHSG, UCHL5, BIRC7, CST9L, CST4, ITIH3, VSIR, GBP2, PYCARD, NRDC, APH1B, MEN1, USP14, ST20, SPINK14, PRNP, SERPINB13, PSME3,
PZP, NGF, SERPIND1, MANSC4, RECK, RARRES1, SPOCK1, WFDC8, ITIH4, C3P1, CPAMD8, LXN, SERPINB9, SERPINB8, COL7A1, SLPI, SPINK9, SPINK1, ADRM1, SERPINA12, SPINK7, ITIH5, SERPINA3, PCSK5, SERPINB1,
XIAP, SPINK5, FETUB, PCSK1N, SERPINE3, GAPDH, SERPINF1, SERPINI1, CRB2, CST3, WFIKKN2, SERPINA10, SERPINA1, PTTG3P, SERPINB4, CSTB, SERPINC1, MALT1, CSN2, MIMS1, OVOS1P, SPINT1, SERPINB2, SERPINB11, LCN1,
CST9LP1, SERPINH1, AMBP, CST7, SERPINE1, NLRC4, APH1A, SERPINA11, C5, SERPINA4, ITIH6, PSMD14, SPP2, CAST, SNCA, WFDC9, CARD16, THBS1, SPINK6, LPA, AGT, SERPINA9, BAD, SERPINI2, TIMP3,
LGMN, SERPINA5, BIRC8, COL6A3, PSME2, BIRC6, TFPI, PSENEN, SERPINB12, HRG, ARRB1, SPOCK2, APP, C4A, TIMP2, WFDC11, COL28A1, OPRPN, LTF, ROCK2, SERPINA6, SMR3A, WFDC10B, CST11, SERPINF2,
EPPIN, SPOCK3, GBP5, PSME1, KNG1, SPINK4, SFRP2, SPINT4, TIMM50, PSMF1, WFDC3, ABCA2, SPINT2, NDUFA13, PAPLN, ITIH1, CST2, CST6, AIM2, CRIM1, NLRP1, SERPINA2, CSTA, WFDC13, SMR3B,
SERPINA7, CARD8, C4B, RENBP, WFIKKN1, C3, HSPD1, SERPINE2, BIN1, PI3, SERPINB5, NLRP3, CST1, WFDC5, NLRP7, SERPING1, SERPINB7, NAIP, CD109, PTTG2, SERPINB3, A2ML1, ITIH2, WFDC10A, HMSD,
FURIN, BST2, APAF1, ANXA2, TIMP4, SORL1, SERPINB6, WFDC2, SPINT3, WFDC12, CSTL1, COL4A3, CST5, CAPN2, PTTG1, CST8, NCSTN, APLP2

Set: GOMF_ENDOPEPTIDASE_REGULATOR_ACTIVITY
endopeptidase regulator activity
Exact source: GO:0061135
